Blackfan-Diamond anemia ORPHA:124
Homo sapiens, Enrichr library Orphanet Augmented 2021

Set type: genes associated with a disease
Resource: http://www.orphadata.org/

Genes (103):
- RPS6 (ribosomal protein S6)
- TOMM6 (translocase of outer mitochondrial membrane 6)
- ATP5MC2 (ATP synthase membrane subunit c locus 2)
- RPL26 (ribosomal protein L26)
- EIF3H (eukaryotic translation initiation factor 3 subunit H)
- SNRPG (small nuclear ribonucleoprotein polypeptide G)
- RPL21 (ribosomal protein L21)
- RPS15A (ribosomal protein S15a)
- RPLP0 (ribosomal protein lateral stalk subunit P0)
- RPL13A (ribosomal protein L13a)
- EEF1B2 (eukaryotic translation elongation factor 1 beta 2)
- RPS19 (ribosomal protein S19)
- FBL (fibrillarin rRNA 2'-O-methyltransferase)
- TOMM7 (translocase of outer mitochondrial membrane 7)
- EEF1G (eukaryotic translation elongation factor 1 gamma)
- RPS17 (ribosomal protein S17)
- RPS27A (ribosomal protein S27a)
- RPSA (ribosomal protein SA)
- RPL36 (ribosomal protein L36)
- ADA2 (adenosine deaminase 2)
- RPL27 (ribosomal protein L27)
- RPL7A (ribosomal protein L7a)
- RPL17 (ribosomal protein L17)
- RPL35A (ribosomal protein L35a)
- RPS14 (ribosomal protein S14)
- RPS16 (ribosomal protein S16)
- RPS25 (ribosomal protein S25)
- RPL36A (ribosomal protein L36a)
- RPL31 (ribosomal protein L31)
- RPLP2 (ribosomal protein lateral stalk subunit P2)
- RPL8 (ribosomal protein L8)
- RPS27 (ribosomal protein S27)
- RPS3 (ribosomal protein S3)
- RPL37 (ribosomal protein L37)
- RPL19 (ribosomal protein L19)
- EIF3D (eukaryotic translation initiation factor 3 subunit D)
- RPL41 (ribosomal protein L41)
- RPS7 (ribosomal protein S7)
- RPL30 (ribosomal protein L30)
- RPL15 (ribosomal protein L15)
- RPL18 (ribosomal protein L18)
- TSR2 (TSR2 ribosome maturation factor)
- RPL35 (ribosomal protein L35)
- GATA1 (GATA binding protein 1)
- RPL27A (ribosomal protein L27a)
- RPL11 (ribosomal protein L11)
- RPL23 (ribosomal protein L23)
- MRPL11 (mitochondrial ribosomal protein L11)
- RPLP1 (ribosomal protein lateral stalk subunit P1)
- RPL24 (ribosomal protein L24)
- RPS11 (ribosomal protein S11)
- RPS24 (ribosomal protein S24)
- RPL32 (ribosomal protein L32)
- RPS5 (ribosomal protein S5)
- NSA2 (NSA2 ribosome biogenesis factor)
- RPL23A (ribosomal protein L23a)
- RPS28 (ribosomal protein S28)
- RPS18 (ribosomal protein S18)
- RPS3A (ribosomal protein S3A)
- EIF3K (eukaryotic translation initiation factor 3 subunit K)
- RPL34 (ribosomal protein L34)
- RPS4X (ribosomal protein S4 X-linked)
- RPS2 (ribosomal protein S2)
- BTF3 (basic transcription factor 3)
- RPL12 (ribosomal protein L12)
- NACA (nascent polypeptide associated complex subunit alpha)
- TRMT112 (tRNA methyltransferase activator subunit 11-2)
- EIF3E (eukaryotic translation initiation factor 3 subunit E)
- SF3B6 (splicing factor 3b subunit 6)
- FAU (FAU ubiquitin like and ribosomal protein S30 fusion)
- RPL22 (ribosomal protein L22)
- RPS12 (ribosomal protein S12)
- RPS23 (ribosomal protein S23)
- RPS21 (ribosomal protein S21)
- HINT1 (histidine triad nucleotide binding protein 1)
- NME2 (NME/NM23 nucleoside diphosphate kinase 2)
- RPL10A (ribosomal protein L10a)
- RPL18A (ribosomal protein L18a)
- EIF3L (eukaryotic translation initiation factor 3 subunit L)
- SNRPE (small nuclear ribonucleoprotein polypeptide E)
- RPS10 (ribosomal protein S10)
- RPS13 (ribosomal protein S13)
- RACK1 (receptor for activated C kinase 1)
- COX7C (cytochrome c oxidase subunit 7C)
- RPL13 (ribosomal protein L13)
- RPL6 (ribosomal protein L6)
- RPL3 (ribosomal protein L3)
- RPL37A (ribosomal protein L37a)
- RPL7 (ribosomal protein L7)
- UBA52 (ubiquitin A-52 residue ribosomal protein fusion product 1)
- RPS15 (ribosomal protein S15)
- RPL38 (ribosomal protein L38)
- RPL29 (ribosomal protein L29)
- RPS26 (ribosomal protein S26)
- RPL5 (ribosomal protein L5)
- RPS29 (ribosomal protein S29)
- RPS20 (ribosomal protein S20)
- RPL10 (ribosomal protein L10)
- RPS8 (ribosomal protein S8)
- SNRPD2 (small nuclear ribonucleoprotein D2 polypeptide)
- RPL39 (ribosomal protein L39)
- RPL4 (ribosomal protein L4)
- RPL14 (ribosomal protein L14)
